Cell type: Oligodendrocyte, Auditory cortex
Species: Homo sapiens
Database: CellMarker 2.0
Cell Ontology: CL:0000128
Papers: Single-nucleus RNA sequencing of mouse auditory cortex reveals critical period triggers and brakes. Proceedings of the National Academy of Sciences of the United States of America 2020 (PMID 32404418)
Tissue: Auditory cortex
Condition: normal

Marker genes (1):
- OLIG1 (oligodendrocyte transcription factor 1): experiment (PMID 32404418)
